Organism: Homo sapiens
Source: Enrichr library PheWeb 2019
Set type: genes mapped to variants associated with a trait
Resource: http://pheweb.sph.umich.edu/

Genes (24):
- TYW1 (tRNA-yW synthesizing protein 1 homolog)
- HPRT1 (hypoxanthine phosphoribosyltransferase 1)
- PJA2 (praja ring finger ubiquitin ligase 2)
- TAFA5 (TAFA chemokine like family member 5)
- CEP85L (centrosomal protein 85L)
- UNC5B (unc-5 netrin receptor B)
- PCDH19 (protocadherin 19)
- MRPL39 (mitochondrial ribosomal protein L39)
- VCX (variable charge X-linked)
- TSPAN7 (tetraspanin 7)
- NLGN4X (neuroligin 4 X-linked)
- PCBD1 (pterin-4 alpha-carbinolamine dehydratase 1)
- TRABD2B (TraB domain containing 2B)
- CIMIP5 (ciliary microtubule inner protein 5)
- ADAM22 (ADAM metallopeptidase domain 22)
- UXS1 (UDP-glucuronate decarboxylase 1)
- SRSF4 (serine and arginine rich splicing factor 4)
- CDH8 (cadherin 8)
- CACNA2D1 (calcium voltage-gated channel auxiliary subunit alpha2delta 1)
- DCAF12L1 (DDB1 and CUL4 associated factor 12 like 1)
- COL15A1 (collagen type XV alpha 1 chain)
- CALM2 (calmodulin 2)
- RP11-761B3.1
- EPCAM (epithelial cell adhesion molecule)

Set: Anorexia
